Organism: Saccharomyces cerevisiae S288C
Source: Saccharomyces Genome Database phenotype annotations

Genes whose perturbation gives this phenotype (1):
- YAP1 (DNA-binding transcription factor YAP1): null, classical genetics PMID:1525853

Phenotype: resistance to chemicals: decreased (paraquat dichloride)
Parent terms: is a resistance to chemicals: decreased
